# photoreceptor cell cilium

Organism: Canis lupus familiaris
Source: Gene Ontology annotations
Aspect: cellular component
Evidence codes: IBA biological aspect of ancestor; IEA electronic annotation

A specialised 9+0 non-motile cilium found in photoreceptor cells. A ciliary transition zone called 'photoreceptor connecting cilium' links the photoreceptor outer segment to the inner segment.

Genes annotated directly (1):
- USH1G (USH1 protein network component sans): is active in, IBA | located in, IEA

Genes annotated directly: located in, IEA (4):
CFAP410, MYO7A, PEX6, RP1

Further genes annotated to more specific terms (80):
A0A8I3NUP4, ANK3, ARL3, ARR3, BBS4, CCDC66, CDHR1, CEP250, CERKL, CIB2, CNGA1, CNGB1, CNGB3, CRB1, FAM161A, GNAQ, GNAT1, GNAT2, GNAT3, GRK1, GRK7, GUCA1A, GUCA1B, GUCA1C, GUCY2D,
GUCY2F, HNF1A, IFT140, IFT20, IFT57, IMPG1, IQCB1, KIFAP3, LCA5, LOC487178, LOC606831, MAGI2, MAK, MAP1B, MYO3B, MYRIP, NPHP4, OCRL, OPN1LW, OPN1SW, OPN3, OPN5, PCARE, PCDH15, PDC,
PDE6A, PDE6B, PDE6C, PDE6G, PDE6H, POC5, PRCD, PRPH2, RAB27A, RCVRN, RD3, RGS9BP, RHO, ROM1, RP1L1, RPGR, RPGRIP1, RPGRIP1L, SAG, SLC24A1, SLC24A4, SPATA7, SPTBN5, TBCC, TOPORS,
TSGA10IP, TTC8, VCAN, WDR19, WHRN

Identifier: GO:0097733
Synonyms: photoreceptor cilium
Parent terms: is a neuron projection; is a 9+0 non-motile cilium
Child terms with annotated genes: photoreceptor outer segment (68); photoreceptor connecting cilium (30)
